negative regulation of cell growth involved in contact inhibition
Homo sapiens, Gene Ontology annotations

The negative regulation of cell growth in response to increased cell density.

Identifier: GO:0060243
Parent terms: is a negative regulation of cell growth; part of contact inhibition
Aspect: biological process
Evidence codes: IDA direct assay

Genes annotated directly (3):
- CDHR2 (cadherin related family member 2): involved in, IDA PMID:12117771
- LATS2 (large tumor suppressor kinase 2): involved in, IDA PMID:17974916
- STK3 (serine/threonine kinase 3): involved in, IDA PMID:17974916
